# cellular response to gonadotropin stimulus

Organism: Bos taurus
Source: Gene Ontology annotations
Aspect: biological process
Evidence codes: IEA electronic annotation

Any process that results in a change in state or activity of a cell (in terms of movement, secretion, enzyme production, gene expression, etc.) as a result of a gonadotropin stimulus.

Genes annotated directly: involved in, IEA (4):
WT1 NSMF SLC5A5 LHCGR

Further genes annotated to more specific terms (4):
FSHR, EDNRA, NOTCH1, EDN1

Identifier: GO:0071371
Synonyms: cellular response to gonadotrophin stimulus
Parent terms: is a cellular response to hormone stimulus; is a response to gonadotropin
Child terms with annotated genes: cellular response to human chorionic gonadotropin stimulus (2); cellular response to follicle-stimulating hormone stimulus (4); cellular response to luteinizing hormone stimulus (3)
